# GO0043083 synaptic cleft

Organism: Homo sapiens
Source: miEAA, miRWalk GO mature

microRNAs (1):
hsa-miR-335-5p
